flavin-dependent sulfhydryl oxidase activity
Sus scrofa, Gene Ontology annotations

Catalysis of the reaction: [protein]-dithiol + O2 = [protein]-disulfide + H2O2 using FAD as a cofactor, leading to formation of disulfide bridges in proteins.

Identifier: GO:0016971
Synonyms: flavin-linked sulfhydryl oxidase activity
Parent terms: is a protein-disulfide reductase activity; is a thiol oxidase activity
Aspect: molecular function
Evidence codes: IBA biological aspect of ancestor; IEA electronic annotation; ISS sequence or structural similarity

Genes annotated directly (4):
- ERO1A (endoplasmic reticulum oxidoreductase 1 alpha): enables, ISS; IEA
- QSOX1 (quiescin sulfhydryl oxidase 1): enables, IEA
- GFER (growth factor, augmenter of liver regeneration): enables, IEA; IBA
- QSOX2 (quiescin sulfhydryl oxidase 2): enables, IEA; IBA
